Set: r3 part of medial pontine nuclei
Species: Mus musculus (genes given as human orthologs)
Database: Harmonizome dataset Allen Brain Atlas Adult Mouse Brain Tissue Gene Expression Profiles
Set type: tissue
Association: gene-tissue associations by differential expression of gene across tissues
Measurement: gene expression by in situ hybridization

High expression (741):
NDUFB9, FGFR1, SEMA3E, CLCA2, SIPA1L2, LRP11, INA, BRMS1L, SRGAP3, SDHA, CDH23, RNF208, MAPK8IP2, ATP1B1, SPP1, GFOD1, THY1, FABP3, IRX2, PPP2R5B, CCDC124, TLE5, CARMIL2, IRX1, ARMH4,
HSD17B7, COX4I1, TOR1AIP2, COX14, SLC25A3, ST3GAL1, CCNH, CRHR1, OSBPL5, CYCS, GLS, DEPTOR, ABHD6, NAPB, CABP7, MRPL45, SERPINA1, ATP6V0A1, TSFM, VGF, MGAT5, SDCBP, ATP5IF1, ACRBP, ITGB5,
RAB30, GLCCI1, ST6GALNAC4, KLHDC3, P2RX2, LDLRAP1, CLTC, PAICS, CISH, CDK14, KLHL42, PCMTD1, ALDOC, VPS52, KIF5A, CRTAC1, ELMO1, RPGRIP1L, SCN1B, ATP6V1A, LYNX1, CHRM2, TSSK4, NEFL, ARHGEF10L,
PPP4R1, MNS1, ATP6V1B2, CS, GPR132, RGS6, MRPL48, GMPS, PFKFB2, PAK1, HSPA4, AGAP3, GOT1, VPS37A, PKNOX1, EFR3B, WDTC1, EFR3A, MAP3K9, RABEPK, LONP1, SPMIP9, FIS1, OXGR1, NAP1L2,
TRAPPC2, ALLC, RNF152, FAM163A, GLP1R, RTN2, FOXRED2, USP48, ADAMTS2, APBA1, TMEM184B, IDH3A, DNAJA2, PACSIN1, ETV6, MCM3, LAMA1, ANXA4, TMED4, EFNB1, MYOM3, CNTNAP4, INTS1, SERPINB8, PLEKHF2,
PLGRKT, GARS1, KCNC4, CAB39, SHCBP1, PDHB, PNPO, BLOC1S4, SLC36A4, TMEM50B, NRSN1, TAS2R7, SUCLG1, ARL4C, DIXDC1, PHLDA1, SLC27A4, PDE8A, CSDC2, ZHX1, TMCC2, CSNK2B, CEP170B, STK11IP, CACNG1,
TTC9, NEU2, CCDC127, TMX2, UQCRC1, PIK3R4, MAPK13, TAS1R1, MAPK9, MRPL43, GPRC5B, ALDH16A1, BCAS3, MBNL2, NCAPH2, A1BG, MAP1A, ATP6V1E1, SYNJ1, GGACT, COX5A, ACO2, PANX2, WDR72, ZNF521,
ARMCX1, EPHB3, BRI3BP, BRSK1, NRIP2, MARK4, BEND5, SNAP91, CHCHD3, STK39, TNN, FSTL1, KANK4, SCYL1, TOP3B, IDH1, SYTL4, SOWAHB, CSNK1G2, OSBPL6, MDGA1, GNAT2, HECW1, HMGA1, UBL5,
TCF12, DLL1, COTL1, SLC20A1, PFKM, OLFM1, PTCHD1, CDK16, RARS1, FIBIN, RASGEF1B, HGD, POP5, PEX5, ADRA2A, EMC9, FEZ2, ILRUN, MED27, NIPSNAP2, ELMO3, KERA, C1orf74, MCM2, SERINC3,
PPCDC, MFSD2B, C10orf88, GYS1, MYO1F, EIF3I, SEMA6D, HELQ, SLC2A6, CREBZF, UBE2V1, FBXO9, A1CF, INTS3, RAF1, CIB3, MAP1LC3B, EMILIN2, ATP5PD, AIG1, GRHL2, ATP5PF, CDK2AP1, ZNF764, NAPG,
C11orf87, SOCS5, ZNF106, AGFG2, GPR137, ALMS1, PEX14, ALG9, NDUFA5, PRKCB, GPATCH8, AARSD1, IL11RA, PLD1, GDAP1L1, YPEL4, ASCC2, SNRPD2, XXYLT1, IQCJ, WFDC1, TAX1BP1, SCG3, MRPL35, POLE3,
DNAJC5G, ST3GAL3, NDRG3, ANXA5, PAFAH1B1, PABPC5, CLRN3, LRSAM1, TMEM9B, MAB21L3, BPIFB1, NKAIN1, TEX11, COL27A1, RNPS1, MYO1C, HIF3A, CHD2, PCDHB16, B3GAT3, PDPK1, CATSPERG, ERMP1, SRXN1, ALX3,
ABCF2, ASB12, USP16, TSLIG3C, ZMAT5, ROPN1L, ARHGAP17, PCBP3, AGAP1, SEPTIN5, RORC, TRNP1, EMC6, MKRN3, CYC1, DNLZ, DPP8, DND1, FH, PCP4, SYNJ2, SEC16B, NOX4, RASGRF1, ADSS1,
LMNA, CHRNE, RPL37, NAB1, RNF115, HAPLN4, RHOV, ABCA7, PACSIN2, CRIP3, AHNAK, ACTN4, BCL2L2, NFAT5, FUNDC2, DAPL1, SPTB, FLNB, CAPN1, DNAJC15, CHAF1A, SLC19A1, YTHDF2, EIF2B4, MYO1A,
TARS1, RBM11, STMN3, TCF19, MPP4, HOGA1, SRBD1, CTIF, BRCA2, SPTLC3, UTF1, GRHPR, MAP3K10, BCAN, TSEN34, RPL22, EIPR1, GALNT16, SLC6A12, BCKDK, GMPPA, MPDZ, SHROOM1, SIRT5, SPNS2,
CPE, AMPH, MARCHF2, TRAPPC5, ATP5PB, EZH1, RINT1, WNT3, CSNK1E, GHRHR, CIAO1, UBASH3B, CMKLR2, MMP23B, KARS1, NVL, SPTAN1, EIF4A3, XRCC2, DHRS1, ENAH, DYNLRB1, DCAF10, POU2AF3, KMT5C,
NARS1, SDC3, CAPNS1, GADD45A, ABRA, PATZ1, PGAM1, PRR5, ESRRG, NUP54, VSTM4, ST8SIA5, MCRIP1, FASTKD4, MACO1, TAGLN3, ITPKC, GTF3C2, RAB29, ANXA11, P3H1, DES, PHF20, FCF1, NUP210,
PDCD6, TCEA3, TOM1L2, DNAAF2, PDGFRL, AKAP10, LPXN, COX7B, COL18A1, STARD5, TUBGCP6, UBASH3A, CPA1, C19orf53, REXO2, CSRNP1, COL9A1, SLC7A5, GRIK1, OMA1, DHRS11, NEURL1, PLG, PICALM, NUDT1,
TAF13, EMD, LIPH, FARS2, CDH7, NCOR2, B3GNT8, IMPG1, COQ7, NAA10, STXBP5L, NDST4, SPCS1, RLN1, TTC3, DPYSL4, COQ5, RYK, RND2, SLC30A4, EXOC1, ELOC, WDR25, NDUFAF1, BUB3,
CPXM2, PHLDB2, SLC25A5, CDC20, ABRAXAS2, MICU2, PPM1E, SPATA7, VPS37C, PHACTR3, ZDHHC21, GPBAR1, CYP11A1, RAMAC, HOXA4, FGG, PAK1IP1, CD164L2, ANKEF1, CORO1C, ADORA1, BEND6, IGFBP5, BBS5, PRSS56,
SEPTIN3, FBXO31, GHITM, ZNF410, KDM4B, DPH7, EGF, FOXD4, GASK1A, CCT3, DCTN3, MRPS18B, SMC2, ARMCX2, LPCAT1, LDB2, ABCC12, VSNL1, PLA1A, ELOF1, ADAM23, FIBP, PHB2, STEAP3, GFPT2,
PPA2, FBXO32, SAYSD1, CCDC71L, APBB3, EFHD2, CKAP5, NOP9, CASP2, KCNJ6, PRDM9, NDUFS1, OTOR, PPOX, BET1, FANCB, NFYC, STXBP1, BACC1, USP39, SLA2, FOLR2, GGCT, BABAM1, DYNC1I1,
CD46, NMRK1, APBB2, TNRC6A, CENPQ, BTD, NDOR1, TONSL, IGSF21, AP3S2, AURKB, USE1, CFAP68, SV2B, AMACR, THUMPD1, DIP2C, REEP3, NFATC1, PGGHG, PSMG3, ALKBH3, KIF18A, KIFAP3, NAA60,
WFDC8, PSMD14, SNRNP48, ACADS, CTTN, CLDN8, PDCD1, GGN, ANKRD35, UTRN, SLC12A3, PGLYRP2, INSL5, C2orf42, CBX3, PRXL2B, YWHAH, NINJ2, MPND, TMEM161B, CDC34, SWSAP1, PLA2G2C, TAF4, GRN,
RPS7, NANOG, FBN2, POLD2, DOHH, SMS, RFC4, GLE1, SLC27A3, QPRT, STX1B, MYH10, LRRC66, SULT1C3, TFPI, AAMDC, NAA80, YIPF7, PPP1R3D, CSTB, PNPLA2, COPS6, HHAT, E2F6, FBXO8,
HCAR2, CLEC12A, ARRDC1, AUH, CNBD2, METTL18, VAPA, TNNI3, SLC5A1, CALR3, ARMC8, AK4, MROH7, EIF2AK1, APOBEC3B, AIFM3, ELL3, CAMK2D, LRRC34, CDCA7, CARS1, C3orf52, DHRS7, PBK, EDEM1,
IL22RA1, PCDHA12, SPSB1, VDAC3, LIAS, MPDU1, KYAT1, YES1, NGDN, STARD10, DNAJC6, PLA2G4A, ATP5PO, MLST8, PPM1N, ARR3, SH3BGRL3, OASL, MAB21L2, SNX5, RFX7, TLE2, PLPP4, KATNBL1, PUSL1,
BRWD1, OR6N1, ZFYVE19, STK3, WDR74, ZDHHC19, TOR1A, CCDC8, PSMC3, FKBP3, MIA2, TBXAS1, COQ9, CETN3, PHOSPHO2, MSTO1, EXOSC3, SCARB1, DEPDC7, MED19, PPP4C, SLC8A3, RAB2A, GFRA4, SGCG,
KLHDC8B, BBC3, ORMDL3, CAPZA1, ELF4, ZNF384, ACTR10, PRPF19, SOCS2, GPC1, CRBN, ANKRD24, KLK3, SELENOV, ZC3H12D, MFSD6, TBC1D8B, HOXB5, PHKB, HOXB13, HGSNAT, APOC2, NPDC1, HNRNPF, EMP3,
NUDCD2, NR1H4, SUPT16H, ATM, STAT1, SH2D7, HECTD2, RIOK1, FIG4, SERPINB4, TMLHE, MIOX, LURAP1, HDAC4, ATMIN, WDR46

Low expression (831):
IL1RAP, CDH19, CUX2, SRSF7, MROH9, PLPP5, SYNE4, C1orf146, HMCN1, GPBP1, FAM228B, GNAI1, AP1S2, HUS1B, GEMIN8, MAN1A1, VWC2, ZNF408, ATF1, SRA1, JADE3, RAB3C, DRP2, SEPTIN9, MSRB3,
SIRPA, CNTN5, CLSTN2, CAMK1, PLXDC2, QTRT1, GPN1, CTBP2, FDXACB1, TTLL8, PBLD, RO60, PWWP3B, GRIA1, NR4A3, BRINP2, PGM2L1, MAP3K14, CPNE4, UBXN2B, APEX1, FXN, ASIC2, GAS7, RUMY1,
LRATD1, GAD1, CALB1, SCUBE2, PHAX, ADAM21, RGR, TNMD, ANTXRL, RSF1, CCDC80, STAG3, TEKT5, TMOD1, DDAH1, LTBR, MED9, GKN1, JHY, ARHGEF11, ZIC3, SFMBT2, SAMD14, GRID2, SCUBE1,
FCGR1A, PHC3, SLITRK4, QTRT2, NECAB3, GPRASP1, MMP25, SHANK2, TSNAXIP1, CDH4, ATP6V1C1, HEXA, LRRC36, MRAS, PSME2, DNAAF3, HNRNPM, DYNLT1, PNISR, ECRG4, DRC5, TMEM11, S100A13, SERPINB7, LILRA5,
ZNF335, RGL2, KREMEN2, PTPRK, SLC15A5, SLITRK1, LEPR, BAG4, ARHGAP20, SUSD4, SECISBP2, ST6GALNAC2, GRIA2, CA11, KCNK5, PFKFB4, ZNF365, RUNDC3B, RMDN3, RBPMS, GRM1, SLC41A1, DLG2, CNBP, TET1,
GABRG2, FSTL4, ZNF580, RCAN1, C2CD4C, PGM5, SHISA7, PPFIBP1, PXDN, ZMYM6, HSDL1, CFAP184, CBL, ODF1, CYTH3, RTL3, SQLE, BMPER, SLC32A1, RPS16, GABBR1, PPP6R1, RAB39B, ZDHHC17, PKP2,
CELF5, EDEM3, GPR162, SHLD2, UBTD1, FAM120A, PCGF5, ZMYND10, NSUN7, PCDHGB1, PCDH20, GDPD1, RPS4Y1, TUB, PHACTR2, ASTN2, THSD7A, GSTM2, KIF3A, GAD2, PRSS46P, DNAH10, PSMD11, ATXN3, INF2,
HNRNPA2B1, RIMS3, ZNF592, MAN2A2, SERTAD1, FRRS1L, RPS18, SYT14, SESN3, INIP, KCNS3, CALHM6, IL7R, GALNT13, SGMS1, RASEF, DTX3, PHF3, DCTN2, PPP1R16B, GRID1, IGFBPL1, ADAM12, ADCY2, KANSL3,
KRT75, SHISAL1, BRD10, CTNND2, MMP16, CNTN4, NSMCE3, PRKCG, COG7, TRIM55, PCDHGA9, ATP8A1, TMEM8B, ALK, MICAL2, LYPD1, NLGN2, SPHKAP, ACAP3, GALK2, SLC25A14, MTCH1, RDH11, ZFP92, CUEDC1,
ASIC1, DUSP9, TET3, NFE2, SLC43A3, ADAMTS13, KHDRBS2, ORMDL2, DKK3, CCK, DZIP1L, ACTN1, TOX, GPSM1, BCOR, COCH, CTNNB1, PDS5B, WDR59, DYNLRB2, GAP43, MRPL38, OAS3, FXYD6, FOXP4,
CTSG, PRRG2, ST8SIA2, UBR1, RDM1, MYSM1, PLA2G4D, LARGE1, VWA5B1, CACNG8, PAWR, CDIN1, SORT1, VRK1, STK32C, LYG2, FAM174A, OARD1, NOG, PDS5A, PCDHGA4, CGREF1, ZDHHC1, OPN1SW, SSX2IP,
ARHGEF17, CHCHD2, OGFRL1, KIF26A, SAXO2, PTER, TMEM91, ANGEL1, KHNYN, EYA2, MPP2, RGS2, ANKS1A, PCDHGA5, ECSIT, PANX1, AJAP1, LIMD2, DNAI1, MSC, TCERG1L, DLGAP2, NAAA, GNPTAB, GDF11,
LIAT1, WWC2, ATL2, TRHDE, GSTCD, POMGNT2, PCYOX1, MYCL, NUDT11, NME1, ZC3H3, GIMAP1-GIMAP5, REV3L, KCNB2, HTR7, RPH3A, CSRNP3, MRTFA, TMEM163, APBB1IP, SLC19A3, ELFN1, NECAB1, SEZ6L, PENK,
ZNF664, GPR12, ID4, FBXO47, CRTC1, PTPRG, CADPS2, TMIE, INPP4B, AASDH, MINDY4, CCER1, PCGF2, RCN1, GSTM1, KIRREL1, KIAA0232, FABP2, IQCE, HRH3, TMEM63C, WIPF2, XAF1, FKBP5, TBX4,
GABRA3, CLMN, B9D1, ESYT3, BEND7, FCAMR, ENDOG, EIF2A, SLC26A9, PPP4R2, CFAP96, ODAD2, DGKH, TEN1, KLRG2, ATP2B4, ERO1B, DDOST, INPP5D, AFAP1, TRPC3, NR2F1, AMDHD1, H2BC17, ARHGAP44,
TRERF1, PCID2, SOX2, MTDH, CRYBG1, SEMA6C, GPR176, TMTC1, TMEM42, BMP2K, GSTK1, EPB41L4B, TRIM40, CRY1, ANKRD26, NWD1, NEK4, FGFRL1, TEX56P, PPP1R3G, LPCAT2, HAAO, CDK12, POR, DLC1,
TMEM215, PTPN9, LYPD6, PABPN1L, MAGI3, NELL1, ASTN1, ADGRL3, RWDD2A, OOEP, PIGA, MTIF3, BRINP1, RAPH1, NPTX1, KIF16B, LOC728392, CROCC, GNB4, PLAC8L1, TM4SF1, INSYN2A, TRMT44, DHTKD1, ACVR1B,
NAGK, ZNF219, SF3B1, ADCK2, FXR2, NPVF, ARHGAP26, FAM185A, RAB8B, DNAAF19, GLMN, POU3F4, DNAH12, SYNGAP1, GAL3ST2, PTP4A2, PHF10, GMEB2, CCDC73, GSE1, CALML5, SPOCK3, MBD3, AKIRIN1, SREBF2,
CHD1, LALBA, STK35, IER5L, PCDHGC4, GLOD5, USF1, AKAP7, CENPI, CACNA1S, KCNS2, XAB2, FBXO22, C11orf91, TNFAIP6, PDAP1, ELP6, TBC1D22B, CIDEA, FAM114A2, RCCD1, H2AC15, TBCCD1, GPC5, TMEM213,
MAFB, TRIM65, RPS20, LGALS4, PEA15, LRIG3, FYRD1, TAMM41, INSM1, ARHGAP33, GNS, HBEGF, GALNT14, C3orf70, GFOD2, SLITRK3, SRCAP, FXYD7, UBTF, LRRTM4, SLC12A5, ST8SIA4, CFAP53, WSCD2, PLCB1,
ADRA1A, RALGDS, GRM7, GFRA2, SYNGR1, FSTL5, IFT57, DPM1, GALNTL6, ZNF483, C1orf210, MGAT4A, TNFRSF18, H2AC4, OPTC, CDH13, CDCA2, NEU3, RBM34, CLIC1, MGA, TRIM60, FADS2, ATP6V1G3, GGA2,
TRMT13, NANOS1, MYBPC3, CEP295NL, LINGO3, WASF3, ELOVL7, PRPF40B, ARV1, GPD2, MET, CHST11, SLC5A7, SYNPR, RNF217, ING4, OPHN1, TNC, MOCOS, FUT9, JPH1, DPP10, RAI2, GADD45G, HEY2,
COL23A1, STAC, DOT1L, SPHK2, RNF103, KCNA6, NPC2, CSDE1, IL9R, ZNF512B, KLHL30, TTC28, SNUPN, SERTAD3, TAS2R31, SNX18, OGFOD1, TRIM44, TRAPPC1, EGR2, ZFP41, GFER, MAN2B1, MYO7A, PSD2,
ZC3H14, NOP14, AFF1, NEO1, PRAG1, STK17B, HPCA, AK7, CHMP6, EVI5, PFKFB1, BPNT2, DNM1, INSC, OR14J1, SH3PXD2B, PCDHGB4, COL4A1, HOMER3, CYP8B1, RASL11A, NUDT19, DNAAF9, FOXN4, POLA2,
PFKL, ZNF32, GPR17, BNC2, POLR1F, HSPBAP1, WNK4, RGS13, LRFN2, DHRS7B, RALYL, TWIST1, CNPPD1, LASP1, ADCY5, MCL1, PPP3R2, CCDC175, TXNDC15, UGT1A1, RBP2, STYXL2, CIT, NPY2R, RAB38,
ITGB8, MAGI2, RGS9, CBLN2, ZBTB46, ZNF729, PRRG3, NALF1, TREM2, HEXB, NAA50, CACNA1G, UBE2E1, DDX60, FBXL5, ZDHHC2, TTC4, MTR, TTPAL, GRIK2, NEK6, KRT24, GMNC, SPZ1, TERF2,
PPP1R11, EMX2, HES2, DUOX1, MGRN1, NINJ1, PARD3B, HTR1B, ORAI2, CCDC148, DEFB116, ANKRD45, TXNDC2, SCAI, USP30, PTPRE, RPRM, ANKRD42, SPA17, DDHD2, PCDHA13, HEATR3, MAB21L4, AP4S1, NEK3,
CCDC12, FOXR1, GPR161, PCDHGA12, MNMIP1, ADAM2, FBXL9P, STC2, CEP192, REEP2, SGCZ, DNAI3, RPS6, CUL9, ARF4, PEX2, PISD, BICDL1, ECD, MCAT, COA5, TMEM38A, ARHGEF28, GORASP1, CNKSR1,
CDH2, AR, NDC80, NHS, NTRK3, TWNK, VIP, VPS37D, RNH1, SLC37A1, SNAPC5, HEXD, GRM3, RASGEF1A, ADAM7, CA7, CRELD2, IL4R, WDR44, CELF3, P4HA1, KLF10, SULF1, ANKMY1, MEIG1,
COL25A1, OXT, LTV1, CSMD3, TMEM201, RXFP2, MAN2C1, SACK1A, MOS, WDFY1, PNCK, TMEM238, ENTREP2, FCER1A, PLEKHG4, WDR54, ZNF526, SFPQ, SLC16A2, CHRNA7, NT5C1A, TYW1, LAMC1, LOC100652824, GPATCH2,
CDC40, CBLN1, SLC46A1, RFC1, POLM, GNA12, UBE2C, DDX18, MCPH1, ELMO2, MYBPC1, SLC35E1, SFRP5, RMP64, PRSS27, CDK8, ADAM18, NUMB, MTMR4, RAB26, LYPD5, ASAH1, CACNA1H, LOC730159, EIF4E,
LIPK, CNOT2, APOH, ASIC4, TNRC18, ZPBP, MPEG1, CXCR5, FAM151B, SPATS2L, VASN, CAVIN1, RAB4A, RTN4RL2, NECTIN4, JSRP1, CLEC12B, RPP25, KCTD13, DLX6, PIKFYVE, ESR1, RAB3A, HMGCR, SORCS3,
TAFA2, RNF133, CHID1, PLXNA1, RAPGEF2, TOPORS, RAP1GAP2, DSG2, CACNB1, TM9SF2, MLLT6, CETN1, AP1M2, RAB9B, KIF24, FSIP1, S100A1, CCDC82, STK38, PTPRT, USP27X, ZNF672, WNT5B, FRAT2, CERS6,
LRRFIP1, E2F5, DIMT1, SHMT2, CIITA, NEMP2
